# protein ubiquitination

Organism: Aspergillus nidulans FGSC A4
Source: Gene Ontology annotations
Aspect: biological process
Evidence codes: IBA biological aspect of ancestor; IDA direct assay; IEA electronic annotation; IMP mutant phenotype

The process in which one or more ubiquitin groups are added to a protein.

Genes annotated directly (2):
- hulA: involved in, IDA PMID:20002879; IEA | acts upstream of or within, IMP PMID:23490137
- ANIA_00056 (alpha-arrestin artA): acts upstream of or within, IMP PMID:23490137

Genes annotated directly: involved in, IEA (62):
- ANIA_00911 (anaphase promoting complex subunit DOC1)
- ANIA_06905 (putative RING finger domain protein)
- ANIA_06136 (E3 ubiquitin-protein ligase SSM4)
- ANIA_03689 (RING finger protein)
- ANIA_06052 (uncharacterized protein)
- ANIA_00436 (ubiquitin-protein ligase RMD5)
- ANIA_00482 (putative ubiquitin conjugating enzyme)
- ANIA_10792 (putative RING finger domain protein)
- ANIA_02162 (E3 ubiquitin-protein ligase RNF216)
- ANIA_01179 (uncharacterized protein)
- ANIA_09421 (E3 ubiquitin-protein ligase RNF103)
- ANIA_04072 (putative histone deacetylase complex subunit (Hos4))
- ANIA_07713 (C3HC4 finger protein)
- ANIA_02256 (DEAD/DEAH box helicase)
- sconB
- ANIA_10324 (NEDD8-conjugating protein UBC12)
- cyp8
- ANIA_03136 (ubiquitin-conjugating enzyme E2)
- ANIA_01658 (putative RING finger protein)
- ANIA_09320 (uncharacterized protein)
- ANIA_04359 (RING finger protein)
- ANIA_06574 (E3 ubiquitin-protein ligase BRE1)
- ANIA_06049 (RING-H2 finger protein)
- ANIA_10006 (uncharacterized protein)
- ANIA_05906 (putative U-box domain protein)
- ANIA_10228 (CCR4-NOT core ubiquitin-protein ligase subunit MOT2)
- ANIA_01909 (uncharacterized protein)
- ANIA_04399 (E2 SUMO-conjugating protein UBC9)
- ANIA_10100 (Rcat domain-containing protein)
- ANIA_06404 (uncharacterized protein)
- ANIA_10556 (ubiquitin-ubiquitin ligase UFD2)
- skpA (SCF ubiquitin ligase subunit skpA)
- ANIA_05209 (F-box protein)
- rad5
- pex10 (ubiquitin-protein ligase peroxin 10)
- ANIA_06609 (RBR-type E3 ubiquitin transferase)
- ANIA_06646 (uncharacterized protein)
- dscA (ubiquitin-protein ligase dscA)
- ANIA_07431 (cleavage polyadenylation factor subunit MPE1)
- uvsH
- ANIA_02184 (putative RING finger domain protein)
- cwc24
- ANIA_01143 (E3 ubiquitin-protein ligase)
- ANIA_04735 (putative anaphase-promoting complex subunit Apc5)
- ANIA_00441 (uncharacterized protein)
- ANIA_04518 (WD repeat protein)
- ANIA_07577 (ubiquitin-conjugating enzyme E2)
- ANIA_02490 (putative metaphase-anaphase transition protein (Mlo2))
- pex12 (ubiquitin-protein ligase peroxin 12)
- ANIA_09437 (ubiquitin-protein ligase RKR1)
- hrdA (E3 ubiquitin-protein ligase HRD1)
- ANIA_06906 (E3 ubiquitin-protein ligase PRP19)
- ANIA_10307 (SH3 domain protein)
- ANIA_04056 (protein pexB)
- ANIA_05961 (putative ATP-dependent protease (CrgA))
- tom1 (E3 ubiquitin-protein ligase TOM1)
- ANIA_04637 (PA and RING finger domain protein)
- fyv10
- uvsJ
- ANIA_05185 (RING-type E3 ubiquitin transferase MAG2)
- ANIA_10760 (uncharacterized protein)
- ANIA_06908 (FHA domain protein)

Genes annotated directly: involved in, IBA (16):
- bimA
- ANIA_08002 (anaphase promoting complex subunit CDC16)
- ANIA_03447 (putative spindle poison sensitivity protein Scp3)
- ANIA_02000 (ubiquitin)
- ANIA_04872 (ubiquitin-ribosomal 40S subunit protein S31 fusion protein)
- ANIA_03939 (cullin culC)
- ANIA_02442 (putative ubiquitin-protein ligase (Asi3))
- ANIA_10241 (DSC3 family protein)
- culA (cullin CDC53)
- candA-C
- ANIA_10185 (RING finger and CHY zinc finger domain-containing protein)
- ANIA_10068 (E3 ubiquitin-protein ligase HEL2)
- ANIA_05051 (putative RING finger domain protein)
- ANIA_05934 (uncharacterized protein)
- ANIA_10008 (cullin family protein)
- ANIA_10251 (putative RING and UBP finger domain protein)

Genes annotated directly: involved in, IBA; IEA (6):
ANIA_01995 ANIA_03923 ANIA_08013 ANIA_08844 ANIA_10394 ubaA

Shown not to apply (1):
- ANIA_06179 (NEDD8 family protein RUB1): involved in, IBA

Further genes annotated to more specific terms (29):
- ANIA_05496 (uncharacterized protein)
- ANIA_10707 (putative SNF2 family helicase/ATPase)
- ANIA_03039 (RING finger domain protein)
- ANIA_10874 (ubiquitin-conjugating enzyme E2)
- ANIA_01159 (putative ubiquitin conjugating enzyme E2)
- ANIA_05351 (putative ubiquitin conjugating enzyme)
- ANIA_01874 (protein hulD)
- ANIA_10258 (anaphase promoting complex subunit 2)
- ANIA_05235 (WD repeat protein)
- ANIA_00905 (putative anaphase-promoting complex component Cut20/Apc4)
- ANIA_07338 (ubiquitin-conjugating enzyme E2)
- ANIA_03999 (ubiquitin-ubiquitin ligase HUL5)
- ANIA_08258 (E2 ubiquitin-conjugating protein UBC7)
- ANIA_08702 (E2 ubiquitin-conjugating protein UBC13)
- ANIA_02761 (ubiquitin-conjugating enzyme)
- ANIA_02212 (E2 ubiquitin-conjugating protein UBC1)
- ANIA_02961 (HECT-type E3 ubiquitin transferase)
- ANIA_03644 (E2 ubiquitin-conjugating protein MMS2)
- ANIA_00226 (putative ubiquitin conjugating enzyme (UbcC))
- ANIA_00883 (putative ubiquitin-conjugating enzyme)
- ANIA_04955 (RING finger domain protein)
- ANIA_01746 (protein hulC)
- ANIA_01761 (E2 ubiquitin-conjugating protein UBC8)
- bimE
- ANIA_05495 (putative ubiquitin conjugating enzyme (UbcK))
- pex4 (putative ubiquitin conjugating enzyme (UbcJ))
- ANIA_02413 (ubiquitin-conjugating enzyme E2)
- ANIA_00444 (protein hulB)
- ANIA_10365 (putative ubiquitin conjugating enzyme (UbcB))

Identifier: GO:0016567
Synonyms: protein ubiquitinylation; protein ubiquitylation
Parent terms: is a protein modification by small protein conjugation
Child terms with annotated genes: protein polyubiquitination (36); protein monoubiquitination (3); protein autoubiquitination (2)
